Organism: Caenorhabditis elegans
Source: Gene Ontology annotations
Aspect: biological process
Evidence codes: IBA biological aspect of ancestor; IEA electronic annotation; IGI genetic interaction; IMP mutant phenotype

Genes annotated directly (8):
- bub-3 (Mitotic checkpoint protein bub-3): involved in, IMP (happens during WBls:0000007) PMID:19109417
- cmd-1 (Calmodulin;EF-hand domain-containing protein): involved in, IMP PMID:14703012
- dct-1 (NIP3 homolog): involved in, IGI with daf-16 PMID:17934462
- nos-2 (Nanos-type domain-containing protein): involved in, IGI with nos-2 PMID:10518502
- plk-1 (Serine/threonine-protein kinase plk-1): involved in, IMP PMID:10660671; IEA
- san-1 (BUB1 N-terminal domain-containing protein): involved in, IMP (happens during WBls:0000007) PMID:19109417
- sas-6 (Spindle assembly abnormal protein 6): involved in, IGI with mdf-2 (happens during WBls:0000007) PMID:19109417; IMP (happens during WBls:0000007) PMID:19109417
- zyg-1 (putative serine/threonine-protein kinase zyg-1): involved in, IGI with mdf-2 (happens during WBls:0000007) PMID:19109417; IMP (happens during WBls:0000007) PMID:19109417

Genes annotated directly: involved in, IBA (7):
- kin-3 (Casein kinase II subunit alpha)
- daf-18 (Phosphatidylinositol 3,4,5-trisphosphate 3-phosphatase and dual-specificity protein phosphatase daf-18)
- lin-9 (Protein lin-9)
- csn-5 (COP9 signalosome complex subunit 5)
- jun-1 (BZIP domain-containing protein;Transcription factor jun-1)
- cdk-7 (Cyclin-dependent kinase 7)
- lin-23 (F-box domain-containing protein;F-box/WD repeat-containing protein lin-23)

Genes annotated directly: involved in, IEA (20):
- cdk-14 (Protein kinase domain-containing protein)
- D1053.2 (Histone-lysine N-methyltransferase, H3 lysine-79 specific)
- cki-1 (Cyclin-dependent kinase inhibitor 1)
- cdk-11.2 (Cyclin-dependent kinase 11.2)
- cdk-8 (Cyclin-dependent kinase 8)
- dot-1.3 (Histone-lysine N-methyltransferase, H3 lysine-79 specific)
- dot-1.5 (Histone-lysine N-methyltransferase, H3 lysine-79 specific)
- cdk-11.1 (Cyclin-dependent kinase 11.1)
- dyf-18 (Protein kinase domain-containing protein)
- dpl-1 (Transcription factor dpl-1)
- cdkl-1 (Cyclin-dependent kinase-like 1;cyclin-dependent kinase)
- dot-1.1 (Histone-lysine N-methyltransferase, H3 lysine-79 specific)
- Y71F9B.6 (Cyclin N-terminal domain-containing protein)
- cdk-12 (Cyclin-dependent kinase 12)
- plk-2 (Serine/threonine-protein kinase plk-2)
- cdk-9 (putative cyclin-dependent kinase 9)
- dot-1.2 (Histone-lysine N-methyltransferase, H3 lysine-79 specific)
- pct-1 (Cyclin-dependent kinase 17)
- lin-35 (Retinoblastoma-like protein homolog lin-35)
- dot-1.4 (Histone-lysine N-methyltransferase, H3 lysine-79 specific)

Complexes and other annotated entities (3):
- Cyclin K-CDK12 complex: involved in, IEA
- Cyclin-dependent protein kinase 5 holoenzyme complex: involved in, IEA
- CyclinY-CDK17 complex: involved in, IEA

Further genes annotated to more specific terms (227):
abl-1, air-1, air-2, apc-1, apc-10, apc-11, apc-2, atl-1, atx-2, atz-1, bir-1, bmk-1, bub-1, cdc-14, cdc-25.1, cdc-25.2, cdc-25.3, cdc-25.4, cdc-26, cdc-48.1, cdk-1, cdk-2, cdk-4, cdk-5, cdkr-3,
cdt-1, cdt-2, chk-1, chk-2, chkr-2, cks-1, clk-2, cpg-1, cpg-2, csc-1, csnk-1, cul-1, cul-2, cyb-3, cyd-1, cye-1, czw-1, daf-16, dbl-1, dpff-1, dpy-28, dsh-2, ect-2, efa-6, efl-1,
egl-43, egl-44, egl-46, elc-1, emb-1, emb-27, emb-30, eme-1, erh-2, etc-1, fbf-1, fcd-2, fem-3, figl-1, fzy-1, gad-1, gei-17, gen-1, gfi-3, gld-2, gld-3, gld-4, gmn-1, gsk-3, ham-3,
hasp-1, hcp-3, hcp-4, him-17, him-19, him-3, him-6, hmg-3, hmg-4, hpr-17, hpr-9, hsr-9, htp-1, htp-2, ima-2, ints-13, kbp-1, kbp-2, kbp-5, kin-18, kin-19, kin-33, kin-34, klp-7, knl-1,
knl-3, lcmt-1, let-526, lip-1, lmn-1, lon-1, lrr-1, maph-9, mat-1, mat-3, mei-1, mel-26, met-2, mig-14, mig-5, mis-12, mog-2, mom-1, mom-5, mre-11, mrt-2, mus-81, nabp-1, ndc-80, nekl-4,
nhr-67, nmad-1, npp-1, npp-13, npp-16, npp-19, npp-20, npp-21, npp-3, npp-5, npp-7, oma-1, oma-2, osgn-1, pab-1, pals-37, pam-1, par-4, par-5, pbrm-1, pch-2, phf-10, phg-1, pid-3, polh-1,
ppfr-1, pph-4.1, pph-6, ppk-1, pptr-2, prg-1, prk-1, prk-2, psme-3, pzf-1, ran-3, rbx-1, rec-8, rfip-1, rmh-1, rmif-2, rod-1, rpb-6, sam-4, saps-1, scc-2, scc-3, sds-22, sel-10, sel-13,
sep-1, ska-1, ska-3, skr-1, skr-2, sma-5, smk-1, snfc-5, spat-1, spd-5, spdl-1, spt-16, such-1, sun-1, swsn-1, swsn-2.2, swsn-3, swsn-4, swsn-6, swsn-7, swsn-9, syp-2, syx-4, szy-2, szy-20,
szy-4, T12E12.6, T16G12.1, taf-10, taf-4, taf-9, tba-1, tba-2, tbg-1, tim-1, tipn-1, tofu-6, tost-1, tres-1, txt-2, ubxn-3, uri-1, wdr-62, wee-1.1, wee-1.3, Y43D4A.6, Y67D2.5, Y67D8C.9, zen-4, zfyv-19,
zwl-1, zyg-11

GO term: regulation of cell cycle
Any process that modulates the rate or extent of progression through the cell cycle.
Identifier: GO:0051726
Synonyms: cell cycle modulation; cell cycle regulation; control of cell cycle progression; modulation of cell cycle progression; regulation of cell cycle progression; regulation of progression through cell cycle
Parent terms: is a regulation of cellular process
Regulates: regulates cell cycle
Child terms with annotated genes: regulation of mitotic cell cycle (124); regulation of cell cycle process (209); negative regulation of cell cycle (82); positive regulation of cell cycle (77); regulation of meiotic cell cycle (56)
